# PMC5354678-oncotarget-08-10531-s008.xlsx-Chea Down PIK3Ca Altered T test-Unnamed 16

Organism: Homo sapiens
Source: Enrichr library Rummagene signatures
Set type: gene sets mined from supplementary tables of open-access papers
Resource: https://rummagene.com/

Labelled down (19):
- EIF1B (eukaryotic translation initiation factor 1B)
- HIP1 (huntingtin interacting protein 1)
- KRTCAP2 (keratinocyte associated protein 2)
- LASP1 (LIM and SH3 protein 1)
- MACF1 (microtubule actin crosslinking factor 1)
- MAP3K11 (mitogen-activated protein kinase kinase kinase 11)
- NECTIN3 (nectin cell adhesion molecule 3)
- OAZ1 (ornithine decarboxylase antizyme 1)
- PHACTR4 (phosphatase and actin regulator 4)
- PLCXD1 (phosphatidylinositol specific phospholipase C X domain containing 1)
- PPM1M (protein phosphatase, Mg2+/Mn2+ dependent 1M)
- PPP2R5B (protein phosphatase 2 regulatory subunit B'beta)
- PXK (PX domain containing serine/threonine kinase like)
- RHOA (ras homolog family member A)
- RPS6KA3 (ribosomal protein S6 kinase A3)
- SIGIRR (single Ig and TIR domain containing)
- SKP2 (S-phase kinase associated protein 2)
- SLC39A13 (solute carrier family 39 member 13)
- TRAM2 (translocation associated membrane protein 2)

Study: PMC5354678
